Organism: Homo sapiens
Source: Enrichr library Orphanet Augmented 2021
Set type: genes associated with a disease
Resource: http://www.orphadata.org/

Genes (102):
- ABCA7 (ATP binding cassette subfamily A member 7)
- ABTB1 (ankyrin repeat and BTB domain containing 1)
- ADAM8 (ADAM metallopeptidase domain 8)
- ADGRE5 (adhesion G protein-coupled receptor E5)
- ANKRD13D (ankyrin repeat domain 13D)
- AP5B1 (adaptor related protein complex 5 subunit beta 1)
- AP5Z1 (adaptor related protein complex 5 subunit zeta 1)
- ARAP1 (ArfGAP with RhoGAP domain, ankyrin repeat and PH domain 1)
- ARHGAP27 (Rho GTPase activating protein 27)
- ARHGEF1 (Rho guanine nucleotide exchange factor 1)
- ARRDC1 (arrestin domain containing 1)
- ARSA (arylsulfatase A)
- ATG16L2 (autophagy related 16 like 2)
- ATG2A (autophagy related 2A)
- BCL3 (BCL3 transcription coactivator)
- CIMAP1B (ciliary microtubule associated protein 1B)
- CLCN7 (Cl-/H+ antiporter 7)
- CORO7 (coronin 7)
- CSK (C-terminal Src kinase)
- CTDSP1 (CTD small phosphatase 1)
- CYBC1 (cytochrome b-245 chaperone 1)
- DNM2 (dynamin 2)
- DPP7 (dipeptidyl peptidase 7)
- DTX2 (deltex E3 ubiquitin ligase 2)
- EFHD2 (EF-hand domain family member D2)
- EHBP1L1 (EH domain binding protein 1 like 1)
- EHD1 (EH domain containing 1)
- ELL (elongation factor for RNA polymerase II)
- EML3 (EMAP like 3)
- FBRS (fibrosin)
- GAK (cyclin G associated kinase)
- GALNS (galactosamine (N-acetyl)-6-sulfatase)
- GMIP (GEM interacting protein)
- GRK2 (G protein-coupled receptor kinase 2)
- GRN (granulin precursor)
- GSDMD (gasdermin D)
- HDAC10 (histone deacetylase 10)
- HELZ2 (helicase with zinc finger 2)
- HPS1 (HPS1 biogenesis of lysosomal organelles complex 3 subunit 1)
- IDUA (alpha-L-iduronidase)
- IKBKG (inhibitor of nuclear factor kappa B kinase regulatory subunit gamma)
- IL17RA (interleukin 17 receptor A)
- LMF2 (lipase maturation factor 2)
- LRCH4 (leucine rich repeats and calponin homology domain containing 4)
- LRP10 (LDL receptor related protein 10)
- MAN2B1 (mannosidase alpha class 2B member 1)
- MAN2B2 (mannosidase alpha class 2B member 2)
- MAP3K11 (mitogen-activated protein kinase kinase kinase 11)
- MCOLN1 (mucolipin TRP cation channel 1)
- MED15 (mediator complex subunit 15)
- MGAT1 (alpha-1,3-mannosyl-glycoprotein 2-beta-N-acetylglucosaminyltransferase)
- MROH1 (maestro heat like repeat family member 1)
- MVP (major vault protein)
- MYO9B (myosin IXB)
- NADK (NAD kinase)
- NBEAL2 (neurobeachin like 2)
- NR1H2 (nuclear receptor subfamily 1 group H member 2)
- OGFR (opioid growth factor receptor)
- PARP10 (poly(ADP-ribose) polymerase family member 10)
- PLEKHM1 (pleckstrin homology and RUN domain containing M1)
- PLEKHM1P1 (pleckstrin homology and RUN domain containing M1 pseudogene 1)
- PNPLA2 (patatin like domain 2, triacylglycerol lipase)
- PNPLA6 (patatin like domain 6, lysophospholipase)
- PPP1R12C (protein phosphatase 1 regulatory subunit 12C)
- PPP6R1 (protein phosphatase 6 regulatory subunit 1)
- RABEP2 (rabaptin, RAB GTPase binding effector protein 2)
- RHBDF2 (rhomboid 5 homolog 2)
- RHOG (ras homolog family member G)
- RIN3 (Ras and Rab interactor 3)
- RNPEPL1 (arginyl aminopeptidase like 1)
- SAP25 (Sin3A associated protein 25)
- SBNO2 (strawberry notch homolog 2)
- SHKBP1 (SH3KBP1 binding protein 1)
- SIPA1 (signal-induced proliferation-associated 1)
- SIRT7 (sirtuin 7)
- SLC12A9 (solute carrier family 12 member 9)
- SLC38A10 (solute carrier family 38 member 10)
- SLC8B1 (solute carrier family 8 member B1)
- STARD3 (StAR related lipid transfer domain containing 3)
- STK10 (serine/threonine kinase 10)
- STX4 (syntaxin 4)
- SUN2 (Sad1 and UNC84 domain containing 2)
- TBC1D10A (TBC1 domain family member 10A)
- TBC1D22A (TBC1 domain family member 22A)
- TCIRG1 (T cell immune regulator 1, ATPase H+ transporting V0 subunit a3)
- TEPSIN (TEPSIN adaptor related protein complex 4 accessory protein)
- TGFB1 (transforming growth factor beta 1)
- TMEM259 (transmembrane protein 259)
- TNIP1 (TNFAIP3 interacting protein 1)
- TOM1 (target of myb1 membrane trafficking protein)
- TRABD (TraB domain containing)
- TRADD (TNFRSF1A associated via death domain)
- TRAPPC14 (trafficking protein particle complex subunit 14)
- TSC22D4 (TSC22 domain family member 4)
- TTC7A (tetratricopeptide repeat domain 7A)
- TYK2 (tyrosine kinase 2)
- TYMP (thymidine phosphorylase)
- UNC93B1 (unc-93B1 regulator of TLR signaling)
- VASP (vasodilator stimulated phosphoprotein)
- WDR81 (WD repeat domain 81)
- ZC3H3 (zinc finger CCCH-type containing 3)
- ZNF335 (zinc finger protein 335)

Set: Intermediate osteopetrosis ORPHA:210110
